# PHF21A (PHD finger protein 21A)

Organism: Homo sapiens
Source: ChEA3 tissue library, osteoblast
Content: genes co-expressed with the factor in samples of this tissue

Co-expressed genes (300):
KDM4B, CTF1, NISCH, ZER1, TOB2, BCL6, MEGF8, EDA2R, TM9SF4, KDM6B, MKRN1, CRTC1, DCAF5, PLXNB2, VPS39, H6PD, CLIP3, KAT6B, USP30, UBE3B, ZBTB7A, LPIN3, SLC35E2B, ERMAP, TTC17,
GGT7, CHD2, CAT, CALCOCO1, SYNGAP1, LDB1, KDM2A, SLC45A1, ZBTB4, TNFRSF1A, TBKBP1, RUNX1, DYRK1B, KHNYN, PLA2G6, ATF6B, PODNL1, EVC, MST1, MAST3, NCSTN, ZNF337, FOXO3, TMEM198B, TNRC18,
SNX27, GAA, SIX5, SLC12A7, CMYA5, WDTC1, MAP3K12, STK36, PRPF40B, GSDMB, PIK3R1, ADAMTSL4, ZNF862, TNS2, CBLN3, NUMA1, ANKZF1, NFATC4, GOPC, NYNRIN, SERPING1, AGAP5, PRCP, TBC1D20, AVIL,
RARA, TMEM80, IL10RB, SLC22A17, NPR2, MXD4, HERPUD2, RNF44, R3HDM2, GDPD5, MBTPS1, ANKRD24, NLGN2, RBM33, DLG4, TMEM129, CBX7, SNX33, PHYKPL, FAS, MST1P2, CSF1, HOXA11, ADCY4, GRIA1,
B3GNT9, SMARCC2, DNASE1, SLC2A10, HSBP1L1, CCDC102A, C1RL, CLASP1, MAVS, TMEM94, HFE, SH2B1, HDAC7, KIAA0319L, ZNF160, MAOB, D2HGDH, TRO, STX16, ADHFE1, FAM193B, RECK, HEXIM1, ARSA, ZNF517,
TMEM39A, RABL2A, MAN2B2, MAU2, DCP1B, MUC1, PNPLA7, SLC26A6, MIB2, CEL, CICP14, ARHGEF34P, ACIN1, SAFB2, LPAR2, TMED4, HOXA10, FAM20C, CROCC, FGFR1, LTBP3, ELF1, ACVR1B, FOSL2, ORAI3,
CEPT1, BICRA, WSB1, ZFP36L1, RPL32P3, IDUA, PBXIP1, CAPN3, MTHFSD, SPATA18, TSHZ1, ERMP1, DPT, CITED2, ARNT, ZNF767P, KCNIP2, RP11-958N24.1, PABPC4, RAB11FIP3, RP11-1212A22.1, THNSL2, EFS, PLXND1, C4A,
PNISR, INTS3, FBLN5, SIRT3, CFD, STEAP2, SLC9A9, ARMH1, BAZ2A, MAPK7, STAT3, SVEP1, GTF2IRD1, ARHGEF25, TGFBR2, PKD1, CLU, TMEM8B, GDPD3, UCN, GRAMD4, ARID3A, SLC27A1, ATXN2, BCRP1,
TMEM25, PRRT3, ATG16L2, MAP2K5, MGST1, OBSL1, RP11-5A19.5, RNASE4, HOXD9, SERPINE2, XPC, UBAP1L, GTF2IP1, EZH1, ADAM17, ABCC5, CLSTN3, GIGYF1, CLDN15, SEC31B, RSRP1, KLHL36, RNASET2, SHOX2, MLLT10,
SGCE, SEMA4G, SRGAP1, TANC2, ULK1, MKNK2, CNOT12, TBX19, HCG4P3, TCEA3, STK32A, SGSH, TMEM79, BBS1, CEMIP, AP1G2, PLIN4, KIAA1614, ZFP41, POLR1HASP, NATD1, POM121L9P, ADM, ENGASE, HEMK1,
CBFA2T2, CEBPD, CERCAM, AJM1, ANG, LYRM9, UNKL, ZNF785, PABPC1, STAT6, STAG3, POGZ, PIP5K1C, TSC2, ZDHHC9, PHF12, SMPDL3A, LRP1, ACAD10, IFT140, SLC27A3, TRANK1, MAMDC4, CLK2, ZSCAN18,
TRIM66, TMEM240, RANBP10, GSE1, BTBD2, RP11-159H22.1, SOX12, TUBGCP6, NFIC, FMO4, TXNIP, MNT, TTLL3, NBPF11, CEP126, VGLL4, PROX2, ZBTB16, PCSK4, HDAC10, AASDH, TMUB2, YPEL3, ZSWIM8, NPDC1
